Relations of Homo sapiens LINC01101 in MSigDB transcription factor motif sets, through Pathway Commons

LINC01101 has its expression controlled by ESR1; ESRRA; FOXA1; FOXD1; FOXF2; GATA4; HNF4A; LEF1; PITX2; SOX9; ZEB1.